# SM2R.app

Organism: Caenorhabditis elegans
Source: WormBase anatomy annotations

post-embryonic cell of pedigree SM2R.app

Genes expressed here (1):
- dig-1 (Mesocentin): WBPaper00028377

Identifier: WBbt:0007330
Parent terms: is a post-embryonic cell
